Organism: Mus musculus
Source: Alliance of Genome Resources curated wild-type expression
Aspect: anatomical structure

Genes expressed here (240):
- Ptgs2os2: (TS28, knock-in reporter) PMID:26034286
- Mapk8ip3: (TS28, RNA in situ) PMID:11274738
- Pou2f2: (TS28, RNA in situ) PMID:1550677
- Ndel1: (TS28, RNA in situ) PMID:11231056
- Cdh12: (TS28, RNA in situ) PMID:22102170
- Kirrel3: (TS28, RNA in situ) PMID:15908127; (TS27, RNA in situ) PMID:15908127
- Fbxo41: (TS28, knock-in reporter) PMID:26063905
- Mir124a-3: (TS28, RNA in situ) PMID:19883498
- Foxp1: (TS28, RNA in situ) PMID:12687690; (TS27, RNA in situ) PMID:12687690; 2 more
- Pdcd10: (TS28, RNA in situ) PMID:16455310
- Ccne1: (TS28, RNA in situ) PMID:20863901; (TS28, immunohistochemistry) PMID:20863901
- Pcdhb16: (TS28, immunohistochemistry) PMID:18279309
- Atp9b: (TS28, RNA in situ) PMID:11015572
- Kcnk9: (TS27, RNA in situ) PMID:23236211
- Tenm2: (TS28, RNA in situ) PMID:16919471; (TS27, RNA in situ) PMID:16919471
- Bcat1: (TS27, RNA in situ) PMID:17150414; (TS28, RNA in situ) PMID:17150414
- Pantr1 (POU domain, class 3, transcription factor 3 adjacent noncoding transcript 1): (TS28, knock-in reporter) PMID:26034286
- Epha4: (TS28, RNA in situ) PMID:7609620; (TS27, immunohistochemistry) PMID:14516691; 1 more
- Pou3f2: (TS28, immunohistochemistry) PMID:9106466; (TS28, immunohistochemistry) PMID:35905187; 3 more
- Ntm: (TS28, RNA in situ) PMID:34599206
- Cdh8 (cadherin 8): (TS27, RNA in situ) PMID:22102170; (TS28, RNA in situ) PMID:22102170
- Hip1r: (TS28, RNA in situ) PMID:24712472
- Extl3 (exostosin-like glycosyltransferase 3): (TS28, RNA in situ) PMID:15246697
- Iglon5: (TS28, RNA in situ) PMID:34599206
- Bcl11b: (TS27, immunohistochemistry) PMID:30403997; (TS27, immunohistochemistry) PMID:22212101; 3 more
- Pip5k1b: (TS28, RNA in situ) PMID:15018809
- Apc2 (APC regulator of WNT signaling pathway 2): (TS28, RNA in situ) PMID:15018807
- Anxa7: (TS28, immunohistochemistry) PMID:15819996
- Dlg1: (TS28, RNA in situ) PMID:18618587
- Sst: (TS28, immunohistochemistry) PMID:34838304; (TS28, immunohistochemistry) PMID:22791192; 1 more
- App: (TS28, RNA in situ) PMID:11032903
- Socs2: (TS27, RNA in situ) PMID:10867663; (TS28, RNA in situ) PMID:10867663
- Pou3f3: (TS28, immunohistochemistry) PMID:8543156; (TS27, immunohistochemistry) PMID:22892427
- Mir124a-1 (microRNA 124a-1): (TS28, RNA in situ) PMID:19883498
- Nfia: (TS28, immunohistochemistry) PMID:18335562
- Pogz: (TS28, immunohistochemistry) PMID:31430754; (TS27, immunohistochemistry) PMID:31430754
- Cdh11 (cadherin 11): (TS27, RNA in situ) PMID:22102170; (TS28, RNA in situ) PMID:22102170
- Plxna1 (plexin A1): (TS28, RNA in situ) PMID:11241833
- Adk: (TS27, immunohistochemistry) PMID:33863781; (TS28, immunohistochemistry) PMID:33863781
- Kcnh6: (TS28, RNA in situ) PMID:14643686
- Prickle1: (TS28, knock-in reporter) PMID:23420014
- Gadd45b: (TS28, RNA in situ) PMID:25450958
- Nme1: (TS27, RNA in situ) PMID:17033939; (TS28, immunohistochemistry) PMID:17033939; 1 more
- Dner: (TS28, immunohistochemistry) PMID:11950833
- Lmo4: (TS28, RNA in situ) PMID:10512198; (TS28, RNA in situ) PMID:19111533
- Tnmd: (TS28, RNA in situ) PMID:11357195
- Epha5: (TS28, knock-in reporter) PMID:19326470; (TS27, knock-in reporter) PMID:19326470
- Crbn: (TS28, immunohistochemistry) PMID:20131966
- Hs3st1: (TS28, RNA in situ) PMID:15944372
- Ephb1: (TS28, RNA in situ) PMID:7609620
- Mir124a-2: (TS28, RNA in situ) PMID:19883498
- Lypd1: (TS28, RNA in situ) PMID:16236524
- Bhlhe22: (TS28, immunohistochemistry) PMID:29379878; (TS28, immunohistochemistry) PMID:23144223; 1 more
- Tbc1d5: (TS28, RNA in situ) PMID:22623674
- Nek7 (NIMA (never in mitosis gene a)-related expressed kinase 7): (TS28, RNA in situ) PMID:11744387
- Pmm2: (TS28, immunohistochemistry) PMID:16115222
- Ptprd: (TS28, immunohistochemistry) PMID:27026654
- Kcnip4: (TS28, RNA in situ) PMID:16112838
- Cux2: (TS28, RNA in situ) PMID:15238450; (TS28, RNA in situ) PMID:21104742; 2 more
- Dixdc1: (TS28, RNA in situ) PMID:15857680
- Pafah1b1 (platelet-activating factor acetylhydrolase, isoform 1b, subunit 1): (TS28, RNA in situ) PMID:11231056
- Tipin: (TS28, RNA in situ) PMID:12875843
- Slitrk5: (TS28, RNA in situ) PMID:19924824
- Ppt1 (palmitoyl-protein thioesterase 1): (TS28, RNA in situ) PMID:10611498
- Fgf11: (TS28, RNA in situ) PMID:10644718
- Cdh19: (TS27, RNA in situ) PMID:22102170; (TS28, RNA in situ) PMID:22102170
- Srgap1: (TS28, RNA in situ) PMID:19137586; (TS27, RNA in situ) PMID:19137586
- Cdhr1: (TS28, RNA in situ) PMID:15226823
- Galnt17: (TS28, RNA in situ) PMID:7808217
- Cdh20: (TS27, RNA in situ) PMID:22102170; (TS28, RNA in situ) PMID:22102170
- Opcml: (TS28, RNA in situ) PMID:34599206
- Neto1: (TS28, RNA in situ) PMID:15464227
- Zbtb18: (TS28, RNA in situ) PMID:17447250
- Rtn4r: (TS28, RNA in situ) PMID:14664809
- Satb2: (TS27, immunohistochemistry) PMID:22212101; (TS27, immunohistochemistry) PMID:38697111; 2 more
- Svet1: (TS28, RNA in situ) PMID:21673655; (TS28, RNA in situ) PMID:11493521; 2 more
- Dkk3: (TS27, RNA in situ) PMID:15527894
- Cdh22: (TS27, RNA in situ) PMID:20723620; (TS27, RNA in situ) PMID:22102170; 1 more
- Neo1: (TS28, RNA in situ) PMID:23457482
- Lrrk2 (leucine-rich repeat kinase 2): (TS27, RNA in situ) PMID:20403420
- Trappc9: (TS28, RNA in situ) PMID:20004763
- Pak1: (TS28, immunohistochemistry) PMID:19819308
- Wnk2: (TS28, RNA in situ) PMID:21733846
- Tbr1: (TS28, RNA in situ) PMID:7619531
- Krit1: (TS28, RNA in situ) PMID:16455310
- Pmm1: (TS28, immunohistochemistry) PMID:16115222
- Elmo2: (TS28, RNA in situ) PMID:31521773
- Cul5: (TS28, knock-in reporter) PMID:30269386; (TS28, immunohistochemistry) PMID:30269386; 1 more
- Cdh7: (TS28, RNA in situ) PMID:22102170; (TS27, RNA in situ) PMID:22102170
- Nalcn: (TS28, RNA in situ) PMID:17448995
- Fmn2: (TS27, RNA in situ) PMID:10781961
- Kcnh7: (TS28, RNA in situ) PMID:14643686
- Atxn3: (TS28, immunohistochemistry) PMID:15233999
- Lpar4: (TS28, immunohistochemistry) PMID:41411209
- Cntn5 (contactin 5): (TS28, RNA in situ) PMID:28346043; (TS28, immunohistochemistry) PMID:28346043
- Lrrtm1: (TS28, RNA in situ) PMID:12676565
- St8sia2: (TS27, RNA in situ) PMID:9231707
- Srgap3: (TS27, RNA in situ) PMID:19137586; (TS28, RNA in situ) PMID:19137586
- Pvalb: (TS28, immunohistochemistry) PMID:29184203; (TS28, immunohistochemistry) PMID:17656621; 4 more
- Cdh24: (TS27, RNA in situ) PMID:22102170; (TS28, RNA in situ) PMID:22102170
- Gadd45g: (TS28, RNA in situ) PMID:25450958
- Manf: (TS28, RNA in situ) PMID:18718866; (TS28, immunohistochemistry) PMID:18718866
- Podxl: (TS28, RNA in situ) PMID:15661640
- Kcnip1: (TS28, RNA in situ) PMID:16112838
- Tra2b: (TS27, immunohistochemistry) PMID:23818142
- Pcdh1: (TS28, RNA in situ) PMID:18729229
- Trmt1l: (TS28, knock-in reporter) PMID:17198746
- Nfib: (TS28, immunohistochemistry) PMID:18335562; (TS27, immunohistochemistry) PMID:18335562
- 4933409K07Rik: (TS28, RNA in situ) PMID:16901643
- Cdk5: (TS28, immunohistochemistry) PMID:20863901
- Bsg: (TS28, RNA in situ) PMID:9572580
- Cables1: (TS28, immunohistochemistry) PMID:10896159
- Pip4k2c: (TS28, RNA in situ) PMID:15018809
- Atxn7: (TS28, immunohistochemistry) PMID:12039035
- Dab2ip (disabled 2 interacting protein): (TS27, knock-in reporter) PMID:25721469; (TS28, knock-in reporter) PMID:25721469
- Adam10: (TS28, RNA in situ) PMID:11032903
- Arx: (TS28, immunohistochemistry) PMID:12379852; (TS28, immunohistochemistry) PMID:14992814
- Tenm1: (TS28, RNA in situ) PMID:16919471; (TS27, RNA in situ) PMID:16919471
- Cbln2: (TS28, RNA in situ) PMID:16930405
- Farp2: (TS28, RNA in situ) PMID:12935915
- Meg3: (TS27, RNA in situ) PMID:16356785; (TS28, RNA in situ) PMID:16356785
- Lncenc1: (TS28, knock-in reporter) PMID:26034286
- Satb1: (TS27, immunohistochemistry) PMID:22623674; (TS27, RNA in situ) PMID:22623674
- Pikfyve: (TS28, RNA in situ) PMID:15018809
- Arc: (TS28, RNA in situ) PMID:25450958
- Npas2: (TS28, RNA in situ) PMID:9012850
- Cadps2 (Ca2+-dependent activator protein for secretion 2): (TS28, immunohistochemistry) PMID:16506193
- Pip4k2b: (TS28, RNA in situ) PMID:15018809
- Megf8: (TS27, RNA in situ) PMID:24052814
- Cilk1: (TS28, immunohistochemistry) PMID:29539279
- Map2k4 (mitogen-activated protein kinase kinase 4): (TS28, immunohistochemistry) PMID:10095085
- Kcnip3 (Kv channel interacting protein 3, calsenilin): (TS28, RNA in situ) PMID:16112838; (TS28, RNA in situ) PMID:11161465
- Pip4k2a: (TS28, RNA in situ) PMID:15018809
- Sorl1: (TS28, RNA in situ) PMID:9726247
- Snx12: (TS28, immunohistochemistry) PMID:22109349; (TS28, RNA in situ) PMID:22109349
- Kcnh2: (TS28, RNA in situ) PMID:14643686
- Tnk2: (TS27, RNA in situ) PMID:16750431; (TS28, RNA in situ) PMID:16750431; 2 more
- Dab1: (TS28, immunohistochemistry) PMID:12586425
- Ntn4: (TS28, RNA in situ) PMID:21216843
- Ccm2: (TS28, RNA in situ) PMID:16455310
- Shank3: (TS28, knock-in reporter) PMID:25852484
- Stx12: (TS28, immunohistochemistry) PMID:12172780
- Unc5a: (TS28, RNA in situ) PMID:23457482
- Nr2f2: (TS28, immunohistochemistry) PMID:22791192
- Prdm8: (TS28, immunohistochemistry) PMID:19616129; (TS28, RNA in situ) PMID:19050759
- Gjc2: (TS28, RNA in situ) PMID:11160382
- Cep295nl (CEP295 N-terminal like): (TS28, RNA in situ) PMID:16985004
- Kit: (TS28, RNA in situ) PMID:1811937
- Prune1: (TS28, RNA in situ) PMID:17033939; (TS27, RNA in situ) PMID:17033939; 1 more
- Snx3: (TS28, RNA in situ) PMID:20817026
- Elmo1: (TS28, RNA in situ) PMID:31521773
- Slc6a4: (TS28, immunohistochemistry) PMID:19625505
- Inka2: (TS28, RNA in situ) PMID:26292052
- Cntnap5b: (TS28, RNA in situ) PMID:18949514
- Unc5d: (TS27, RNA in situ) PMID:21673655; (TS28, RNA in situ) PMID:23457482; 3 more
- Emx1: (TS28, RNA in situ) PMID:8743751; (TS27, immunohistochemistry) PMID:8843394; 1 more
- Elmo3: (TS28, RNA in situ) PMID:31521773
- Slc17a5: (TS28, immunohistochemistry) PMID:16023578
- Mecp2 (methyl CpG binding protein 2): (TS28, RNA in situ) PMID:15917271
- Bcl11a: (TS28, immunohistochemistry) PMID:25972180; (TS28, RNA in situ) PMID:15465497; 1 more
- Npy1r: (TS28, RNA in situ) PMID:9722158
- Rtl1: (TS27, RNA in situ) PMID:23195472
- Tenm3: (TS27, RNA in situ) PMID:16919471; (TS28, RNA in situ) PMID:16919471
- Lrrtm4: (TS28, RNA in situ) PMID:12676565
- Plxna4: (TS28, RNA in situ) PMID:12591607
- Slc1a3: (TS27, RNA in situ) PMID:8601800; (TS28, RNA in situ) PMID:8601800
- Cited1: (TS28, RNA in situ) PMID:17047318
- Utrn: (TS28, RNA in situ) PMID:7731967
- Nwd1: (TS28, immunohistochemistry) PMID:30004576
- Slitrk3: (TS28, RNA in situ) PMID:19924824
- Rora: (TS28, RNA in situ) PMID:9220474; (TS28, RNA in situ) PMID:12966220; 3 more
- Adcy8: (TS27, RNA in situ) PMID:15844169; (TS28, RNA in situ) PMID:15844169
- Gpr85: (TS28, RNA in situ) PMID:15018813
- Wac: (TS28, immunohistochemistry) PMID:37402055
- Slitrk1: (TS28, RNA in situ) PMID:19924824
- Id2: (TS28, RNA in situ) PMID:7619531
- Cadps (Ca2+-dependent secretion activator): (TS28, immunohistochemistry) PMID:16506193
- Lrrtm3: (TS28, RNA in situ) PMID:12676565
- Pip5k1c: (TS28, RNA in situ) PMID:15018809
- Timp2: (TS28, RNA in situ) PMID:9285822
- Cdh9: (TS27, RNA in situ) PMID:22102170; (TS28, RNA in situ) PMID:22102170
- Il1rapl2: (TS28, RNA in situ) PMID:11587848
- Atp8a1: (TS28, RNA in situ) PMID:11015572
- Calb2: (TS28, immunohistochemistry) PMID:19037081
- Nr1d1 (nuclear receptor subfamily 1, group D, member 1): (TS28, RNA in situ) PMID:28262759; (TS27, RNA in situ) PMID:28262759
- Rbfox3: (TS28, immunohistochemistry) PMID:16356785; (TS28, immunohistochemistry) PMID:24051375; 7 more
- Arhgdig (Rho GDP dissociation inhibitor gamma): (TS28, RNA in situ) PMID:16054116
- Prnp: (TS27, RNA in situ) PMID:20394048; (TS28, RNA in situ) PMID:20394048
- Hs6st3: (TS28, RNA in situ) PMID:15944372
- Pak2: (TS28, immunohistochemistry) PMID:19819308
- Adcy1: (TS28, RNA in situ) PMID:16615126; (TS28, RNA in situ) PMID:15844169
- Macrod2: (TS28, immunohistochemistry) PMID:30227424; (TS27, immunohistochemistry) PMID:30227424
- Negr1: (TS28, RNA in situ) PMID:34599206
- Rorb: (TS27, RNA in situ) PMID:22623674; (TS27, RNA in situ) PMID:11859196; 11 more
- Ppp2r5b: (TS28, RNA in situ) PMID:15095873
- Myt1l: (TS28, RNA in situ) PMID:9130664
- Cbln4: (TS28, RNA in situ) PMID:16930405
- Cdh6: (TS27, RNA in situ) PMID:22102170; (TS28, RNA in situ) PMID:22102170
- Pou3f1: (TS27, RNA in situ) PMID:20186915
- Tmem50b: (TS28, RNA in situ) PMID:18541381
- Cdh10: (TS27, RNA in situ) PMID:22102170; (TS28, RNA in situ) PMID:22102170
- Rgmb: (TS28, RNA in situ) PMID:23457482
- Lsamp: (TS28, knock-in reporter) PMID:24633737; (TS28, RNA in situ) PMID:34599206
- Tuba8: (TS27, RNA in situ) PMID:20466094
- Srgap2: (TS27, RNA in situ) PMID:19137586; (TS28, RNA in situ) PMID:19137586
- Timeless: (TS28, RNA in situ) PMID:12875843
- Neto2: (TS28, RNA in situ) PMID:15464227
- Hs3st2: (TS28, RNA in situ) PMID:15944372
- Rtn4rl2: (TS28, RNA in situ) PMID:14664809
- Rtn4rl1: (TS28, RNA in situ) PMID:14664809
- Plppr1: (TS27, RNA in situ) PMID:16144631; (TS28, RNA in situ) PMID:16144631
- Ctnnd2: (TS28, RNA in situ) PMID:10753311
- Rbfox2: (TS27, immunohistochemistry) PMID:39532536
- Kcnip2: (TS28, RNA in situ) PMID:16112838
- Cdkl5: (TS28, RNA in situ) PMID:15917271
- Efhd2 (EF hand domain containing 2): (TS28, immunohistochemistry) PMID:25133820; (TS28, knock-in reporter) PMID:25133820
- Omg (oligodendrocyte myelin glycoprotein): (TS28, immunohistochemistry) PMID:19892785
- Rnf7: (TS27, knock-in reporter) PMID:30269386; (TS28, knock-in reporter) PMID:30269386; 1 more
- Ephb6: (TS28, RNA in situ) PMID:37149633
- Pak3: (TS28, immunohistochemistry) PMID:19819308
- Cck: (TS27, immunohistochemistry) PMID:10920050
- Tle3: (TS27, RNA in situ) PMID:11859196
- Mirlet7d: (TS27, RNA in situ) PMID:31653921
- Unc5c: (TS28, RNA in situ) PMID:23457482
- Hapln4: (TS28, RNA in situ) PMID:14550776
- Nr6a1 (nuclear receptor subfamily 6, group A, member 1): (TS28, knock-in reporter) PMID:19164181
- Zdhhc2: (TS28, RNA in situ) PMID:21862448
- Lingo1 (leucine rich repeat and Ig domain containing 1): (TS28, immunohistochemistry) PMID:18186492
- Bace1: (TS28, RNA in situ) PMID:11032903
- Cux1: (TS28, RNA in situ) PMID:15452856; (TS28, RNA in situ) PMID:21104742; 17 more
- Cdh18: (TS27, RNA in situ) PMID:22102170; (TS28, RNA in situ) PMID:22102170
- Ndst1: (TS28, RNA in situ) PMID:15944372
- Plp1: (TS28, immunohistochemistry) PMID:12966208
- Efnb2: (TS28, RNA in situ) PMID:37149633
- Prkn: (TS28, immunohistochemistry) PMID:11675120
- Fut9: (TS28, immunohistochemistry) PMID:12626397
- Reln: (TS27, RNA in situ) PMID:18448089
- Arhgdia (Rho GDP dissociation inhibitor alpha): (TS28, RNA in situ) PMID:16054116
- Slc1a2: (TS27, RNA in situ) PMID:8601800; (TS28, RNA in situ) PMID:8601800
- Tenm4 (teneurin transmembrane protein 4): (TS28, RNA in situ) PMID:16919471

Structure: cortical layer IV
Identifier: EMAPA:35258
Parent terms: part of neocortex layer
